GO term: rRNA (adenine-N6,N6-)-dimethyltransferase activity
Species: Sus scrofa
Database: Gene Ontology annotations
Description: Catalysis of the dimethylation of two adjacent adenine residues in a rRNA, using S-adenosyl-L-methionine as a methyl donor.
Identifier: GO:0000179
Synonyms: 18S rRNA dimethylase activity; dimethyladenosine transferase activity; S-adenosylmethionine-6-N', N'-adenosyl(rRNA) dimethyltransferase activity
Parent terms: is a N-methyltransferase activity; is a rRNA (adenine) methyltransferase activity
Child terms with annotated genes: 18S rRNA (adenine(1779)-N(6)/adenine(1780)-N(6))-dimethyltransferase activity (1)
Aspect: molecular function
Evidence codes: IBA biological aspect of ancestor; IEA electronic annotation

Genes annotated directly (4):
- DIMT1 (DIM1 rRNA methyltransferase and ribosome maturation factor): enables, IEA
- METTL25B (methyltransferase like 25B): enables, IEA
- TFB1M (transcription factor B1, mitochondrial): enables, IEA; IBA
- TFB2M (transcription factor B2, mitochondrial): enables, IEA; IBA
